Kinase: EPHB1 (EPH receptor B1)
Organism: Homo sapiens
Source: KEA3, prePPI library
Content: binding partners predicted by PrePPI

Interacting proteins (569):
ABI1, ABL1, ABL2, ACP1, ACTN2, ACVR1, ACVR1B, ADGRB1, ADRB2, AFAP1L1, AK7, AKT1, AKT2, ALCAM, ALDH1A3, ALK, AMHR2, AMIGO1, ANKK1, ANKS4B, APLP1, APP, AR, ARAF, ARAP1,
ARAP3, ARHGAP26, ARRB2, ARX, ASCL1, ASZ1, ATM, ATOH1, ATP7A, AXL, BAIAP2, BAIAP2L2, BARHL1, BARHL2, BCAR1, BCL2, BDNF, BHLHE22, BHLHE23, BLK, BMP7, BMPR1A, BMPR1B, BMPR2, BMX,
BOC, BRAF, BRF1, BTK, CABP4, CACNA1A, CACNA1S, CAMK2A, CAMKK1, CASKIN1, CBL, CCNA2, CCNB1, CCND1, CCND3, CCNE1, CCNG1, CD2AP, CD4, CD7, CD8A, CDC42, CDH4, CDK12, CDK13,
CDK19, CDK2, CDK3, CDK4, CDK5, CDK5R1, CDK5R2, CDK6, CDK8, CDK9, CDKL3, CELSR3, CHD7, CHEK1, CHRNB2, CILP, CLNK, CNKSR1, CNTN2, CNTN4, COL8A2, CPNE6, CRYAA, CRYBA4, CRYGB,
CSF1R, CSK, CSNK1A1, CSNK1E, CSNK1G1, CSNK1G2, CSNK1G3, CSNK2A1, CSNK2A3, CTNNB1, CTSV, CUL3, DCC, DCLK1, DCX, DDHD2, DDR1, DDR2, DDX3X, DGKD, DHH, DIPK1B, DLX1, DLX2, DMD,
DMRTB1, DNMT3B, DRAXIN, DRD1, DRD2, DSCAM, DSCAML1, DTX3, DVL1, EFNA1, EFNA2, EFNA3, EFNA5, EFNB1, EFNB2, EFNB3, EGFR, EGR2, EMX1, EN2, EP300, EPHA1, EPHA10, EPHA2, EPHA3,
EPHA4, EPHA5, EPHA6, EPHA7, EPHA8, EPHB1, EPHB2, EPHB3, EPHB4, EPHB6, EPOR, ERBB2, ERBB3, ERBB4, ESPN, ESR1, ESR2, ESRRB, EVX1, EZR, F7, FASLG, FER, FES, FEZF2,
FGFR1, FGFR2, FGFR3, FGFR4, FGFRL1, FGR, FKBP4, FLNA, FLT1, FLT3, FLT4, FN1, FOXG1, FRS2, FYN, GAB1, GAREM2, GAS1, GBX2, GDF11, GDF7, GH1, GLI2, GLI3, GLRA1,
GNAQ, GNAT2, GRB10, GRB2, GRB7, GRK1, GRK2, GRK5, GSC, GSG1L, GSK3A, GSK3B, GSX1, GSX2, GUCY2D, GUCY2F, H2AX, HAPLN2, HCK, HES1, HES3, HMGB1, HOXA1, HOXA2, HOXA3,
HOXB1, HOXB2, HOXB3, HOXB8, HOXC10, HOXD10, HOXD9, HRH3, HSP90AA1, HSP90AB1, HSPA4, HSPA5, IGF1R, IHH, IKBKB, IL1RAPL1, IL6ST, ILK, INPPL1, INSR, INSRR, IRAK1, IRAK3, IRS2, IRX5,
ISL2, ITGB2, ITGB3, ITGB4, ITK, JAK1, JAK2, JAK3, KALRN, KCNK9, KDM6B, KDR, KIF5C, KIT, KSR1, KSR2, L1CAM, LAMB1, LBX1, LCK, LCP2, LDB1, LEF1, LEP, LHX1,
LHX4, LHX5, LHX6, LHX8, LILRB1, LIM2, LIMK1, LINGO1, LMTK1, LMTK2, LMTK3, LMX1A, LMX1B, LRP6, LRRC24, LRRC4C, LRRK1, LRRK2, LTK, LYN, MAG, MAP2K1, MAP2K2, MAP2K3, MAP2K6,
MAP2K7, MAP3K1, MAP3K10, MAP3K11, MAP3K20, MAP3K3, MAP3K4, MAP3K5, MAP3K6, MAP3K7, MAP3K9, MAPK1, MAPK10, MAPK11, MAPK15, MAPK3, MAPK8, MAPK8IP2, MAPK8IP3, MAPK9, MAPKAPK2, MAPKAPK5, MAPT, MAST1, MATK,
MDGA1, MDGA2, MERTK, MET, METRN, MINK1, MNX1, MOS, MPZL1, MST1R, MUSK, MYCBP2, MYO7A, NCK1, NCK2, NCOR2, NECTIN1, NECTIN3, NEURL1, NEUROG2, NF1, NFASC, NGFR, NHERF1, NHS,
NKD2, NKX2-1, NKX2-2, NKX2-5, NKX2-6, NKX2-8, NKX3-1, NKX6-1, NOTCH1, NOTCH3, NOTCH4, NPHP1, NPM1, NR4A2, NRCAM, NRG1, NRL, NRP1, NRTN, NTF3, NTN1, NTN3, NTRK1, NTRK2, NTRK3,
NYAP1, OMG, OPHN1, OTP, OTX2, PAFAH1B1, PAK1, PAK3, PAK4, PAK5, PAK6, PARD3, PAX4, PAX6, PAX7, PCDH9, PDGFB, PDGFRA, PDGFRB, PDPK1, PEX5, PHOX2A, PIK3R1, PIK3R3, PKN1,
PLK1, PLS3, PLXNA3, POMK, POU2F1, POU3F1, POU3F2, POU3F3, POU3F4, POU4F1, POU4F2, POU4F3, PPFIA3, PRKAA1, PRKACA, PRKACB, PRKCA, PRKCD, PRKCE, PRKCG, PRKCI, PRKCQ, PRKCZ, PROP1, PROX1,
PRRX2, PSPN, PTEN, PTF1A, PTK2, PTK2B, PTK6, PTK7, PTPN1, PTPN11, PTPRM, PTPRZ1, PXN, PYGO2, RAF1, RAX, RBP4, RELN, RET, ROBO1, ROBO2, ROBO3, ROCK1, ROR1, ROR2,
RORA, ROS1, RPH3A, RPL24, RPS6KA3, RPS6KA4, RPS6KA5, RPS6KA6, RTN4, RTN4RL2, RXRA, RYK, SALL1, SCN2B, SEMA4F, SEMA5A, SFN, SH2B1, SH2B2, SH2D6, SH3GL3, SHC1, SHC3, SHD, SHE,
SHH, SHROOM2, SIX3, SKI, SLC1A3, SLIT1, SLIT2, SLITRK5, SMAD3, SMO, SNX6, SOCS1, SOCS3, SOCS5, SOCS7, SOX1, SOX10, SOX2, SOX3, SOX8, SP1, SP3, SPEG, SPTBN4, SRC,
SRMS, SRPK2, STAT1, STAT3, STAT5A, STAT5B, STK11, STK25, STK26, STK3, STK4, STMN3, STMN4, SUMO2, SYK, TAOK2, TBR1, TEC, TEK, TEKT2, TEX14, TGFBR1, TGFBR2, TH, THY1,
TIAM1, TIE1, TLX3, TNK1, TNK2, TNR, TP53, TP73, TRIB3, TRIM28, TSPAN12, TXK, TYK2, TYRO3, UBTD1, ULK1, ULK2, UNC5A, UNCX, USH1G, VASP, VAV2, VAV3, VAX1, VAX2,
VCAM1, VEGFA, VSX1, VSX2, WEE1, WNK2, WNT16, WNT2B, WNT9A, YES1, YWHAB, YWHAE, YWHAG, YWHAH, YWHAZ, YY1, ZAP70, ZEB1, ZEB2
